Factor: Tcf7 (transcription factor 7, T cell specific)
Organism: Mus musculus
Source: ChIP-Atlas target genes
Method: ChIP-seq peaks within 1 kb of the transcription start site, averaged over public experiments; at most 1,000 genes are listed

Genes ranked by mean peak score (1000):
Ddx20 Wdr77 Atp5pb Denr Styxl1 Mdh2 Ireb2 Nptn Rbm39 Naa35 Cct8 Cdk12 Cacybp Relch Pign Eif4a3 Micos10 Arf3 Zfp317 Rpl26 Akap11 Psmb2 Get4 Atf2 Mapk14
Nop14 Grk4 Creld2 Alg12 Wdr27 1600012H06Rik Rps3a1 Zfp703 Ube2d3 Psmd5 Mettl16 Mrps14 Fubp1 Dnajb4 Hspa4 Polr2e Ankfy1 Supt5 Golm2 Rraga Grb2 Med1 Pibf1 Dis3 Sugp1
Mau2 Tmem209 Ssmem1 Zfp566 Ikzf5 Acadsb Dguok Slc25a11 Rnf167 Qrich1 Ercc6l2 Rps19 Tspyl1 4833439L19Rik Phf12 Vps4b Rnf4 Ptpn4 Ncapg2 Ppp4r3b Rps28 Ndufa7 Cd2bp2 Rc3h2 Spdl1
Tas1r1 Nol9 Cdc5l Cyb5r4 Fam76a Stk38l Herc1 Icmt Zfp142 Bcs1l Atf7 Shprh Mob1a Slc25a28 Ddhd2 Nup58 Tasor2 Rpl10a Nudt2 Kif24 Nudt1 Rps7 Cul3 Ssbp1 Spata33
Chmp1a Npm1 Nol11 Nsun3 Ncapg Xpc Lsm3 Gdi2 Coq9 Ciapin1 Gpbp1 Smdt1 Eif5 Ergic2 Ncoa4 Clptm1 Sspn Abhd18 Rbm26 Puf60 Srsf10 Mysm1 Pop7 Ttc14 Axin2
Cct5 Atpsckmt Rnpc3 Hsbp1 Upf3a Mfsd8 Chst12 Rpl7a Med22 Smndc1 Churc1 Thada Abi1 Sec23ip Sap18b Sap18 Bclaf1 Rpl17 Naa38 Cyb5d1 Kin Atp5f1c Btbd10 Slc15a4 Adnp
Glce Bzw1 Nktr Lamp1 Haspin Ubr3 Smarca5 Ccnt1 Rps6 Srcap Asmt Mbtps1 Khsrp Dbr1 Rpl12 Lrsam1 Mre11a Ankrd49 Prdx1 Rps2 Yipf3 Polr1c Zfp219 Tmco1 Zbtb40
BC004004 Etfa Josd2 Stxbp4 Cox11 Ppcdc Lyrm7 Matr3 Ift74 Pbld2 Hnrnph3 Copb2 Dido1 Gid8 Banp Hyou1 Sec62 Rab33b Cand1 Pcmtd1 Slc35b4 Rpl27a Chuk Smg5 Exosc10
Camk2d Nprl3 Poldip3 Ccdc62 Myef2 Lrrc28 Agl Ttc32 Sbno1 Tcf25 Tab3 Asxl1 Map2k2 Map3k7 Wdr6 Nfyc Dcaf6 Exo5 Snrpg Micu2 Atp5mc1 Trappc2 Ofd1 Zzz3 Crebzf
Mms22l Eif5b Dars1 Mpc2 Phf5a Aco2 Drg1 Tubgcp5 Tmem183a Mrps7 Gga3 Etf1 Thap1 Cenpt Txndc9 Zfp346 Gga1 Sipa1l1 Taf1d Bkgd Edrf1 Adss Slc25a4 Wdr73 Brf1
Ggnbp2 Septin7 Gpatch3 Tmem134 Aip Mob1b Slc39a7 Rxrb Rfesd Lsm8 Spsb3 Nubp2 Ino80 Tmem18 Ehd1 Dctn2 Gpr19 Ift46 Drc4 Polr2b Noa1 Ptgr2 Ints13 Fgfr1op2 B230219D22Rik
Lsm14a Srrt Akap1 Dhx9 Siah1b Smg7 Huwe1 Srp19 Ppm1g Rps15a Chaf1a Srsf4 Mak16 Cdc20 Luc7l2 Ramac Cd2ap Csde1 Sec63 Gtf2b Lrif1 Rpp38 Ahctf1 Timm17a Smarcd2
Thoc1 Uqcc6 Cabin1 Troap Nanp Hells Rfc5 Taok1 Snx5 Mgme1 Dffa Nkrf Dnajc27 Rpl23a Scamp5 Ppp1r2 Nucleolin Tnrc6b Nrbf2 Slc39a9 Erh Ssr4 Idh3g Tmem129 Tacc3
Yod1 Thap7 Prpf4 Cdc26 Hjurp A730008H23Rik Vps35 Orc6 Cuedc2 Usp47 Vmac Ndufa11 Spc25 Tmem107 Atf4 Dmxl1 Yy1 Cep350 Pmf1 Marchf7 Bcas3 Strip1 Psph Cct6a Zbtb2
Cul5 Cops3 Rab6a Ankrd13c Nmd3 Ptges3 Trappc1 Cntrob Hnrnpk Fadd Pcnt Lrpprc Rps11 Suv39h1 Dzip3 Cip2a Zfp12 Rictor Cyc1 Rmi1 Kpna2 Slc5a6 Atraid Tcf3 Sptlc2
Cdk11b Rfx1 Naa25 Tmem127 Ciao1 Vdac3 Smim10l1 Dohh Ndufv1 Coq2 Tex9 Micu3 Zwilch Rpl4 Rab5c Tmem116 Erp29 Ube2d2a Ska3 Mrpl57 Tcf7 Phospho1 Pxmp2 Pole Uhrf2
Oaz2 Rbm15 Zfp775 Wnk1 Stx4a Gm27021 Emc8 Cox4i1 Aga Fsip1 Laptm4a Usp53 Zfp91 Lpxn Tmem41b A130010J15Rik Sf3a2 Plekhj1 Ccdc85c Pik3r2 Nolc1 Cnpy2 Rpl22 Nop58 Ralbp1
Wdr44 Taf7 Zmym3 Zfp386 Kazald1 Setdb2 Gm45935 Cab39l Srsf5 Ankrd17 Larp4b Sphk2 Rnf5 Timm13 Dynlt2a2 Dynlt2a3 Sec31a Rfx3 Calm3 Oasl1 Tab2 Mtfr1l Rps15 Fam185a Ccdc146
Grcc10 Trim24 Wrap53 Trp53 Prcc Gtf2a1 Commd1 Akap13 Pcid2 Cul4a Ppp1r12a Mtmr14 Bckdk Abhd8 Dcaf1 Pdia4 Eed Srsf7 Ube3a Tcte3 Znrf3 Mtf2 Vamp3 Smc4 Ift80
Nup62 Il4i1b Atf5 Tdp2 Acot13 Riok2 Upf3b Taf1 Cdc45 Cluh Mrtfb Rab28 Mrpl40 Hira Yif1b Gmppa Cars1 Rapgef6 Prkdc Mcm4 Slc26a8 Rpl28 Agbl3 Camk2g Eef1g
Haus1 Tpr Odr4 Cnot3 Ubn2 Fus Ash2l Hyal2 Zfp398 Nadk Mafg Usp36 Ermardl2 Ermardl1 Cry2 Zdhhc5 Tigd5 Eef1d Dnajc12 Wrnip1 Rita1 Ddx54 Hdac6 Ppme1 C2cd3
Elk4 Sgsm2 Fancc Fundc2 Trim37 Tspan4 Lin7c Rpl19 Prrg2 Nosip G3bp2 Polr2l Phrf1 Rhbdd3 Ewsr1 Prdx4 Tsr1 Arl2bp Tspyl4 Ermard Rpf2 Zfc3h1 Thap2 Atxn10 Por
Snx17 Eif2b4 Rbpj Ube2b Ska2 Mcts2 Ppm1l Mmaa Sprtn Exoc8 Taf15 Raly Flt3l Kifc1 M6pr Dck Pole3 Nsd3 4933430I17Rik Polr1g Snx15 Pcm1 Prr11 Ndc1 Ubald2
Usp5 Cdca3 Ppm1d Tnfaip1 Ift20 Ints9 Hmbox1 Cdiptos Cdipt Oga Cetn3 Prkci 5031439G07Rik Cd8b1 Zap70 Usp22 Abhd2 BC005537 Smc1a Ribc1 Nfatc3 Atg16l2 Snrpe Lcmt2 Mapda
Eif3b Tmem218 Tpra1 Frat2 Atg101 Eaf2 Zfp33b Slc7a5 Psip1 Ccnt2 Mars1 Rnf26 Zfp286 Ccnb1 Zfp574 Cnbp Smc3 Ell Gipc1 Slbp Flcn Thap11 Fbxl14 Paip2b Akirin1
Aldh4a1 Colgalt1 Arl2 Hspa12a Eno4 Nup133 Dgke 1110004F10Rik Selenoh Tmx3 Taf11 Trim59 Tst Mpst Rfwd3 Polr2a Itk Nol8 Cenpp Fdft1 Eif2ak3 Gclm Rmnd5a Cep85 Cenpe
Ilf3 Gatb Atxn2l Tlk2 Tssc4 Sp9 Akt2 Mettl8 Dcaf17 Pik3r3 Fbxo33 Pigyl Csnk1g3 Dcaf7 Ift27 Setx Polg Fam53c Zfp53 Paxip1 Utp18 Mbtd1 Arhgap11a Snrpc Sft2d1
Zdhhc12 Uchl3 Cox7b Per2 Ogdh Ralgapb Bzw2 Ankmy2 Ppip5k2 Gin1 Bola1 Ptcd2 Mrps27 Atg12 Ap3s1 Supt16 Mtmr6 Uqcrh Lrrc41 Pfkfb2 Serbp1 Usp37 Cnot9 Mon1b Rpn2
Mroh8 Fbrs Cnot6 Haus4 Mex3c Hdac2 Cfap20 Adcy3 Cdk4 Npc2 Isca2 Vmp1 Ptrh2 Me2 Kifc5b Rwdd1 Kbtbd3 Aasdhppt Pradc1 Cct7 Irf2 Fbxw7 Dbp Tollip Cmc2
Cenpn Smarcad1 Fbxo48 Ghitm Chic2 Ddx3x Sh2b1 Mepce Klhdc10 Slc30a6 Trappc9 Polr3h Esyt2 Canx Scrib Tbc1d1 Jund Frmd6 Ppp2r5e Cd101 Wbp11 BC049715 Rptor Hnrnpd Gbp4
Rbm25 Mvk Mmab Yipf5 Pals1 Uros Bccip Pkm H2ac20 Cenpu Kctd5 Ankrd54 Parpbp Nup37 Pip5k1c Leng8 Tes Sfi1 Ccnj Osbp Dgat2 Zbtb5 Gorasp2 Zfp512b Mlst8
L3hypdh Jkamp Cln8 Nme1 Pabpn1 Ccnl2 Dhrs13 Hinfp Tmem198b Zfp445 Nucks1 H2az2 Got1 Runx3 Rnf145 Pwwp2a Ambra1 Srp72 Mlec Wasl Gbf1 Rab40c Cc2d1b Akr1b1 Tcp11l2
Bsdc1 Ptov1 Ate1 Mpv17l2 Noct Tmem260 H2bc21 Mrps11 Mrpl46 Cltc Arid3a Ndufb1 Cpsf2 Saxo2 Efl1 Srsf3 Iqch Aagab Cd164 Nphp4 Kcnab2 Gnb2 Dhcr7 Diaph1 Zcwpw1
Cox18 Madd Arhgap35 Rnf149 Chordc1 Erdr1x Pfdn4 Septin11 Aff4 AI413582 Dnajc14 Myl12a Atrnl1 Bloc1s3 Fam227a Cby1 Ppm1b Grap Ppp1r15a Plekha4 Wasf2 Proser1 Nhlrc3 Rnf181 Abl1
Rps29 Yju2b Hspa14 Cdnf Prdm10 Ap2m1 Xrra1 Spcs2 Zfpl1 Cdca5 Ankrd13a Dhx16 Clic4 Gm2a Rbm6 Card6 Khdrbs1 Snrnp70 Galnt10 Zfp672 Btrc Dhodh Dars2 Lgals8 Bcl6
Slc35e1 Nadsyn1 Ss18l1 Psma7 Timmdc1 Zfp827 Mrpl44 Vps29 Rad9b Dynlt1b Serpinb6a Asb7 Myo18a Cnot6l Abcc5 Pip4k2b Mphosph6 Atg16l1 Nr6a1 Rab5b Rpl27 Nsun4 Lyrm4 Fars2 Ripk1
Top3a Smcr8 Eif4a1 Cfap97 6430548M08Rik Sf3b5 Eif5a Map7d1 Brat1 Pds5a Ormdl3 Mcl1 Rnf44 Itgb1bp1 Cpsf3 Rbbp6 Twnk Mrpl43 Pnpla6 Yaf2 Srebf1 Mocs3 Dpm1 Pgp Cdt1
Hexim1 Zrsr2-ps1 Fbxw11 Slc16a5 Fyco1 Notch2 Chmp5 Bag1 Spg11 Cox20 Zfp41 Tha1 Ngdn Mapkapk2 Ect2 Ttc21a Xndc1 Rnf121 Slc1a5 Get3 Katnal2 Mtfmt Cwc22 Nmt2 Prpf38b
Cmss1 Asph Clba1 Zfat Ubxn6 Snupn Magoh Pprc1 Msh6 Elmo2 Hmgb3 Frat1 Ifnar1 Rabgef1 Ptdss1 Mterf3 Selenow G3bp1 Snapin Ppp2r5a Dhx8 Atg2a Idh1 Pikfyve Tada3
Arpc4 Yars1 S100pbp B4galt1 Klf4 Zfp622 Ppif Gtf3c2 Cyth2 Rrs1 Crem Gbp9 Reps1 Maged2 Gpr108 Bod1 Rps12 Ephb2 Lsg1 Mmd Crtc1 Tnfrsf19 Zfp707 Dynll1 Garin3
